Defective Mismatch Repair Associated With MSH6
Homo sapiens, miEAA, miRPathDB Reactome mature

microRNAs (2):
hsa-miR-155-5p, hsa-miR-21-5p
